Organism: Homo sapiens
Source: CellMarker 2.0
Tissue: Blood
Condition: Lung Cancer

Marker genes (2):
- CD4 (CD4 molecule): experiment (PMID 16405818)
- IL2RA (interleukin 2 receptor subunit alpha): reported as CD25; experiment (PMID 16405818)

Cell type: Regulatory T (Treg) cell, Blood, Lung Cancer
Cell Ontology: CL:0000815
Papers: [Dendritic cells reduce the number and function of CD4+CD25+ cells in cytokine-induced killer cells]. Zhonghua yi xue za zhi 2006 (PMID 16405818)
